Organism: Homo sapiens
Source: miEAA, miRTarBase mature

microRNAs (37):
hsa-miR-1-3p, hsa-miR-106a-5p, hsa-miR-106b-5p, hsa-miR-1229-3p, hsa-miR-1237-3p, hsa-miR-124-3p, hsa-miR-1248, hsa-miR-1277-5p, hsa-miR-134-5p, hsa-miR-137-3p, hsa-miR-155-5p, hsa-miR-17-5p, hsa-miR-203a-3p, hsa-miR-20a-5p, hsa-miR-20b-5p, hsa-miR-3118, hsa-miR-3124-3p, hsa-miR-3164, hsa-miR-3609, hsa-miR-4310, hsa-miR-4501, hsa-miR-4536-5p, hsa-miR-4704-5p, hsa-miR-4778-3p, hsa-miR-4796-3p,
hsa-miR-519d-3p, hsa-miR-526b-3p, hsa-miR-548ah-5p, hsa-miR-5580-3p, hsa-miR-6820-3p, hsa-miR-6868-3p, hsa-miR-6875-3p, hsa-miR-7157-5p, hsa-miR-889-3p, hsa-miR-93-5p, hsa-miR-944, hsa-miR-96-3p

microRNA set: FMNL2
